Organism: Homo sapiens
Source: DisGeNET, all sources
Class: Finding

Score 0.3 or more (1):
- TCF3 (transcription factor 3)

Score 0.1 to 0.3 (68):
- ADA (adenosine deaminase)
- ATP6AP1 (ATPase H+ transporting accessory protein 1)
- BTK (Bruton tyrosine kinase)
- C3 (complement C3)
- CD8A (CD8 subunit alpha)
- CD19 (CD19 molecule)
- MS4A1 (membrane spanning 4-domains A1)
- CD40 (CD40 molecule)
- CD40LG (CD40 ligand)
- CD79A (CD79a molecule)
- CD79B (CD79b molecule)
- CD81 (CD81 molecule)
- CEBPE (CCAAT enhancer binding protein epsilon)
- CR2 (complement C3d receptor 2)
- CFD (complement factor D)
- DNASE1L3 (deoxyribonuclease 1L3)
- ELANE (elastase, neutrophil expressed)
- SLC37A4 (solute carrier family 37 member 4)
- GFI1 (growth factor independent 1 transcriptional repressor)
- HBB (hemoglobin subunit beta)
- CFH (complement factor H)
- IGHM (immunoglobulin heavy constant mu)
- IGLL1 (immunoglobulin lambda like polypeptide 1)
- IL2RA (interleukin 2 receptor subunit alpha)
- ITGB2 (integrin subunit beta 2)
- MAN2B1 (mannosidase alpha class 2B member 1)
- CIITA (class II major histocompatibility complex transactivator)
- PNP (purine nucleoside phosphorylase)
- PGM3 (phosphoglucomutase 3)
- PIK3R1 (phosphoinositide-3-kinase regulatory subunit 1)
- RAB27A (RAB27A, member RAS oncogene family)
- RAG1 (recombination activating 1)
- RAG2 (recombination activating 2)
- RFX5 (regulatory factor X5)
- RFXAP (regulatory factor X associated protein)
- SMARCD2 (SWI/SNF related BAF chromatin remodeling complex subunit D2)
- SRP54 (signal recognition particle 54)
- STIM1 (stromal interaction molecule 1)
- STK4 (serine/threonine kinase 4)
- TBCE (tubulin folding cofactor E)
- UNG (uracil DNA glycosylase)
- WAS (WASP actin nucleation promoting factor)
- CXCR4 (C-X-C motif chemokine receptor 4)
- IKBKG (inhibitor of nuclear factor kappa B kinase regulatory subunit gamma)
- AP3B1 (adaptor related protein complex 3 subunit beta 1)
- RFXANK (regulatory factor X associated ankyrin containing protein)
- SLC7A7 (solute carrier family 7 member 7)
- TCIRG1 (T cell immune regulator 1, ATPase H+ transporting V0 subunit a3)
- IKZF1 (IKAROS family zinc finger 1)
- HAX1 (HCLS1 associated protein X-1)
- SLC35A1 (solute carrier family 35 member A1)
- MALT1 (MALT1 paracaspase)
- TNFRSF13B (TNF receptor superfamily member 13B)
- BLNK (B cell linker)
- ICOS (inducible T cell costimulator)
- SH3KBP1 (SH3 domain containing kinase binding protein 1)
- MBTPS2 (membrane bound transcription factor peptidase, site 2)
- SAMD9 (sterile alpha motif domain containing 9)
- AICDA (activation induced cytidine deaminase)
- EPG5 (ectopic P-granules 5 autophagy tethering factor)
- DCLRE1C (DNA cross-link repair 1C)
- NHEJ1 (non-homologous end joining factor 1)
- DOCK8 (dedicator of cytokinesis 8)
- FERMT3 (FERM domain containing kindlin 3)
- JAGN1 (jagunal vesicle mediated transporter 1)
- G6PC3 (glucose-6-phosphatase catalytic subunit 3)
- TNFRSF13C (TNF receptor superfamily member 13C)
- ANTXR2 (ANTXR cell adhesion molecule 2)

Disease: Recurrent bacterial infection
UMLS: C1844383
